microRNA set: HEY1
Species: Homo sapiens
Database: miEAA, NPInter precursor

microRNAs (2):
- hsa-mir-210
- hsa-mir-6838
